Phenotype: abnormal nocifensive behavior
Species: Rattus norvegicus
Database: Rat Genome Database, Mammalian Phenotype annotations
Description: any anomaly in a behavioral response to a noxious signal typically mediated by nociception
Identifier: MP:0020374
Synonyms: abnormal nocifensive behaviour
Parent terms: is a abnormal behavior

Genes whose perturbation gives this phenotype (2):
- Grm2 (glutamate metabotropic receptor 2): PMID:30283001
- Trpa1 (transient receptor potential cation channel, subfamily A, member 1): PMID:31969645
